Organism: Candida albicans SC5314
Source: Gene Ontology annotations
Aspect: molecular function
Evidence codes: IBA biological aspect of ancestor

Genes annotated directly (1):
- DUG3 (glutamine amidotransferase subunit): enables, IBA

Further genes annotated to more specific terms (1):
- CIS2 (gamma-glutamyltransferase)

GO term: omega peptidase activity
Catalysis of the cleavage of non-standard peptide bonds releasing substituted amino acids such as pyroglutamate or cleave isopeptide bonds, such as many deubiquitinating enzymes.
Identifier: GO:0008242
Parent terms: is a peptidase activity
Child terms with annotated genes: glutathione gamma-glutamate hydrolase (1)
